Organism: Mus musculus
Source: Gene Ontology annotations
Aspect: biological process
Evidence codes: IBA biological aspect of ancestor; IDA direct assay; IEA electronic annotation; IMP mutant phenotype; ISO sequence orthology; ISS sequence or structural similarity

Genes annotated directly (12):
- Myh11 (myosin, heavy polypeptide 11, smooth muscle): involved in, ISS; ISO
- Efemp2 (epidermal growth factor-containing fibulin-like extracellular matrix protein 2): acts upstream of or within, IMP PMID:19855011 | involved in, IMP PMID:16478991; IMP PMID:20019329; IMP PMID:26178373; IMP PMID:26711913; 5 more
- Emilin1 (elastin microfibril interfacer 1): involved in, IMP (occurs in aortic valve leaflet; part of aortic valve morphogenesis; part of positive regulation of extracellular matrix assembly) PMID:25056700
- Tnxb (tenascin XB): involved in, IEA
- Atp7a (ATPase, copper transporting, alpha polypeptide): acts upstream of or within, IMP (occurs in aorta) PMID:16338116; IMP (occurs in limb blood vessel) PMID:16338116; IMP (occurs in head blood vessel) PMID:16338116; IMP (occurs in skin) PMID:20889; 2 more
- Lox (lysyl oxidase): acts upstream of or within, IMP (occurs in elbow skin) PMID:12417550; IMP (occurs in aorta) PMID:12417550; IMP (occurs in left lung alveolus) PMID:12417550; IMP (occurs in left lung alveolar duct) PMID:12417550; 3 more | involved in, ISO; IEA
- Fbn1 (fibrillin 1): involved in, IMP (occurs in connective tissue) PMID:15610515; IMP (occurs in hypodermis) PMID:15610515
- Ltbp4 (latent transforming growth factor beta binding protein 4): involved in, IMP PMID:25713297
- Mfap4 (microfibrillar-associated protein 4): involved in, IBA; IEA; ISO
- Col3a1 (collagen, type III, alpha 1): involved in, IMP (occurs in dermis) PMID:24820199
- Fbln5 (fibulin 5): involved in, IMP PMID:11805834; IMP PMID:11805835; ISS; IBA; 2 more
- Thsd4 (thrombospondin, type I, domain containing 4): acts upstream of or within, IDA PMID:19940141

GO term: elastic fiber assembly
Assembly of the extracellular matrix fibers that enables the matrix to recoil after transient stretching.
Identifier: GO:0048251
Synonyms: elastic fibre assembly; elastin fiber assembly; elastin fibre assembly
Parent terms: is a extracellular matrix assembly; is a supramolecular fiber organization
